Organism: Xenopus laevis
Source: Gene Ontology annotations
Aspect: molecular function
Evidence codes: IEA electronic annotation; ISS sequence or structural similarity

Genes annotated directly (3):
- sptssa.L: enables, ISS
- sptssa.S: enables, ISS
- sptssb.L: contributes to, ISS

Genes annotated directly: enables, IEA (5):
sptlc1.L, sptlc2.S, sptlc3.L, sptlc2.L, sptlc3.S

GO term: serine C-palmitoyltransferase activity
Catalysis of the reaction: L-serine + H+ + palmitoyl-CoA = 3-dehydrosphinganine + CO2 + CoA.
Identifier: GO:0004758
Parent terms: is a C-palmitoyltransferase activity
